Organism: Homo sapiens
Source: Harmonizome dataset HMDB Metabolites of Enzymes
Set type: metabolite
Association: protein-metabolite associations by manual literature curation
Measurement: association by literature curation

Genes (34):
- APOA5 (apolipoprotein A5)
- CPT2 (carnitine palmitoyltransferase 2)
- PLB1 (phospholipase B1)
- DGAT2 (diacylglycerol O-acyltransferase 2)
- LIPA (lipase A, lysosomal acid type)
- PNLIPRP1 (pancreatic lipase related protein 1)
- MOGAT2 (monoacylglycerol O-acyltransferase 2)
- LIPC (lipase C, hepatic type)
- P4HB (prolyl 4-hydroxylase subunit beta)
- SLC27A1 (solute carrier family 27 member 1)
- PNPLA3 (patatin like domain 3, 1-acylglycerol-3-phosphate O-acyltransferase)
- LPL (lipoprotein lipase)
- MGLL (monoglyceride lipase)
- CES1 (carboxylesterase 1)
- MOGAT1 (monoacylglycerol O-acyltransferase 1)
- CPT1B (carnitine palmitoyltransferase 1B)
- LIPE (lipase E, hormone sensitive type)
- APOE (apolipoprotein E)
- LIPG (lipase G, endothelial type)
- PNPLA4 (patatin like domain 4, phospholipase and triacylglycerol lipase)
- MTTP (microsomal triglyceride transfer protein)
- CEL (carboxyl ester lipase)
- PNLIPRP2 (pancreatic lipase related protein 2 (gene/pseudogene))
- CPT1A (carnitine palmitoyltransferase 1A)
- CETP (cholesteryl ester transfer protein)
- APOB (apolipoprotein B)
- LIPF (lipase F, gastric type)
- MOGAT3 (monoacylglycerol O-acyltransferase 3)
- APOA4 (apolipoprotein A4)
- APOA1 (apolipoprotein A1)
- APOC3 (apolipoprotein C3)
- CD36 (CD36 molecule (CD36 blood group))
- PNLIP (pancreatic lipase)
- DGAT1 (diacylglycerol O-acyltransferase 1)

Gene list: TG(18:4(6Z,9Z,12Z,15Z)/14:0/20:5(5Z,8Z,11Z,14Z,17Z))
Link: http://www.hmdb.ca/metabolites/HMDB55359
